# centrosome duplication

Organism: Caenorhabditis elegans
Source: Gene Ontology annotations
Aspect: biological process
Evidence codes: IBA biological aspect of ancestor; IMP mutant phenotype; NAS non-traceable author statement

The replication of a centrosome, a structure comprised of a pair of centrioles and peri-centriolar material from which a microtubule spindle apparatus is organized.

Genes annotated directly (7):
- chp-1 (Cysteine and histidine-rich domain-containing protein 1): involved in, IBA
- F54A3.2 (TOG domain-containing protein): involved in, IBA
- ify-1 (Securin-like protein): involved in, IMP (happens during mitotic cell cycle; occurs in embryonic cell) PMID:12498686
- sas-5 (Spindle assembly abnormal protein 5): involved in, NAS PMID:15665853
- sas-6 (Spindle assembly abnormal protein 6): involved in, NAS PMID:15665853
- zyg-1 (putative serine/threonine-protein kinase zyg-1): involved in, IMP PMID:22623721
- zyg-9 (Zygote defective protein 9): involved in, IBA

Complexes and other annotated entities (1):
- SAS-5-SAS-6 complex: involved in, NAS PMID:15665853

Further genes annotated to more specific terms (4):
sas-4, R08D7.5, spd-2, wdr-62

Identifier: GO:0051298
Synonyms: centrosome replication
Parent terms: is a cell cycle process; part of centrosome cycle
Child terms with annotated genes: centriole replication (7)
